Organism: Homo sapiens
Source: Harmonizome dataset GO Biological Process Annotations 2025
Set type: biological process
Association: gene-biological process associations from curated gene annotations
Measurement: association by literature curation

Genes (122):
SRXN1, BRF2, PLA2R1, PRKAA1, NFE2L2, PEX12, MOGAT3, ATP13A2, PEX14, PPARGC1A, UCP1, HIF1A, NUDT2, PTPRK, HM13, PYCR1, NFE2L1, SLC25A24, ABL1, PXDN, GPX8, GPX5, TET1, DHRS2, STK25,
MMP3, PRDX5, FOXO3, PRKD1, PNPT1, CHCHD2, PDK2, CRYGD, AIF1, PDGFRA, VKORC1L1, STK26, CUL3, VRK2, PEX5, ATF4, ERMP1, CAMKK2, PPIA, PARP1, FER, MAPT, ALDH3B1, MAPK8, FANCC,
MT3, SNCA, STX2, ERCC6L2, AGAP3, TBC1D24, MIA3, MAPK9, SESN2, GPX1, OGG1, PYCR2, LONP1, MSRA, TP53, ROMO1, SELENOS, SLC4A11, KEAP1, GPX7, GSR, STK24, SOD2, PRR5L, SLC11A2,
NQO1, ZC3H12A, LRRK2, PRKD2, ZFAND1, HSPA1B, MPV17, ABCC1, SLC8A1, ATM, PRDX2, FOS, PEX13, PARK7, UBL4A, RPS3, BMAL1, GPR37, SRC, TPM1, PYROXD1, AMBP, FOXO1, PEX2, HTRA2,
XBP1, PRDX3, RBM11, SIRT2, WNT16, PINK1, CCS, HSPA1A, EIF2S1, GPR37L1, PRKAA2, PRKN, PRKCD, TMEM161A, RAD52, SUMO4, RBX1, SETX, DAPK1, STX4, ETV5, PEX10

Gene set: cellular response to oxidative stress
Any process that results in a change in state or activity of a cell (in terms of movement, secretion, enzyme production, gene expression, etc.) as a result of oxidative stress, a state often resulting from exposure to high levels of reactive oxygen species, e.g. superoxide anions, hydrogen peroxide (H2O2), and hydroxyl radicals. (Gene Ontology, GO_0034599)
Link: http://amigo.geneontology.org/amigo/term/GO:0034599
